Hatching_gland
Homo sapiens, Enrichr library Jensen TISSUES

Set type: genes or proteins expressed in a tissue or cell type
Resource: http://tissues.jensenlab.org/

Genes (21):
GALNT18, NOMO1, ZIC1, ASTL, ELAPOR1, KLF17, NOMO3, GALNT9, RAB40AL, SSR2, RANBP1, SLC2A10, FOXE3, NCLN, TEAD1, ELAPOR2, SNHG1, GALNT8, SOAT2, GALNTL6, NOMO2
